Organism: Homo sapiens
Source: Enrichr library PheWeb 2019
Set type: genes mapped to variants associated with a trait
Resource: http://pheweb.sph.umich.edu/

Genes (19):
- AL445989.1
- AQP7 (aquaporin 7)
- BOD1L2 (biorientation of chromosomes in cell division 1 like 2)
- DPP6 (dipeptidyl peptidase like 6)
- FLJ45079
- GPD2 (glycerol-3-phosphate dehydrogenase 2)
- HACE1 (HECT domain and ankyrin repeat containing E3 ubiquitin protein ligase 1)
- HAND2 (heart and neural crest derivatives expressed 2)
- IPO8 (importin 8)
- KLHL29 (kelch like family member 29)
- KMT5A (lysine methyltransferase 5A)
- LRP1B (LDL receptor related protein 1B)
- LURAP1L (leucine rich adaptor protein 1 like)
- MPDZ (multiple PDZ domain crumbs cell polarity complex component)
- NFIB (nuclear factor I B)
- NFX1 (nuclear transcription factor, X-box binding 1)
- SLCO5A1 (solute carrier organic anion transporter family member 5A1)
- ST8SIA3 (ST8 alpha-N-acetyl-neuraminide alpha-2,8-sialyltransferase 3)
- TMEM105 (TMEM105 long non-coding RNA)

Set: Chondrocalcinosis
